Organism: Homo sapiens
Source: Harmonizome dataset TISSUES Text-mining Tissue Protein Expression Evidence Scores
Set type: tissue
Association: protein-tissue associations from automated text-mining of biomedical literature
Measurement: association by text-mining

Genes (34):
CMA1, APOB, TPSAB1, NANP, CPA3, NTS, SCARF1, SLC17A5, GUCY2C, CD47, NPR1, KITLG, FCER1G, PTGDS, CTRL, TPT1, KLRG1, SRGN, IDUA, NTSR1, ARSA, CTSA, PLA2G1B, MPL, GUSB,
GATA2, TAC1, LCAT, ALB, MECOM, CD63, KLF10, TRIM37, SOD2

Gene set: serosal mast cell
